# 5-hydroxy-6E,8Z,11Z,14Z-icosatetraenoic acid binding

Organism: Macaca mulatta
Source: Gene Ontology annotations
Aspect: molecular function
Evidence codes: IEA electronic annotation

Binding to 5-hydroxy-6E,8Z,11Z,14Z-icosatetraenoic acid, a straight-chain fatty acid with twenty carbon atoms and four double bonds.

Genes annotated directly (1):
- OXER1 (oxoeicosanoid receptor 1): enables, IEA

Identifier: GO:0050647
Synonyms: 5-hydroxy-6E,8Z,11Z,14Z-eicosatetraenoic acid binding
Parent terms: is a long-chain fatty acid binding; is a icosanoid binding; is a fatty acid derivative binding
